Organism: Mus musculus
Source: Alliance of Genome Resources curated wild-type expression (part 4 of 5)
Aspect: anatomical structure

Genes expressed here, continued:
- Tmsb4x: (TS20, RNA in situ) PMID:7739809
- Kdm5b: (TS22, RNA in situ) PMID:14516692
- Satb1: (TS23, RNA in situ) PMID:21267068
- Atp6v1b2 (ATPase, H+ transporting, lysosomal V1 subunit B2): (TS23, RNA in situ) PMID:21267068
- Gria2: (TS23, RNA in situ) PMID:21267068
- Lilra5: (TS23, RNA in situ) PMID:21267068
- Acadl (acyl-Coenzyme A dehydrogenase, long-chain): (TS23, RNA in situ) PMID:21267068
- Ntrk3 (neurotrophic tyrosine kinase, receptor, type 3): (TS25, RNA in situ) PMID:8223273; (TS25, RNA in situ) PMID:7712171; 19 more
- Peg10: (TS27, RNA in situ) PMID:16033648
- Smyd2: (TS23, RNA in situ) PMID:21267068
- Nedd9: (TS17, immunohistochemistry) PMID:18282814; (TS17, RNA in situ) PMID:25120220
- Vstm5: (TS23, RNA in situ) PMID:21267068
- Pcdhb22: (TS25, RNA in situ) PMID:22969705
- Os9: (TS23, RNA in situ) PMID:21267068
- Tial1: (TS27, RNA in situ) PMID:16033648
- Crbn (cereblon): (TS23, RNA in situ) PMID:21267068
- Mir130a: (TS17, RNA in situ) PMID:20558326
- BC005685: (TS27, RNA in situ) PMID:16033648
- Ephb3: (TS23, RNA in situ) PMID:21267068
- Rps6ka2: (TS23, RNA in situ) PMID:21267068
- Ints15: (TS23, RNA in situ) PMID:21267068
- St6galnac5 (ST6 (alpha-N-acetyl-neuraminyl-2,3-beta-galactosyl-1,3)-N-acetylgalactosaminide alpha-2,6-sialyltransferase 5): (TS23, RNA in situ) PMID:21267068
- Rbms3: (TS27, RNA in situ) PMID:16033648
- Srgap2: (TS19, RNA in situ) PMID:19137586
- Wsb2: (TS23, RNA in situ) PMID:21267068
- Oprk1: (TS21, RNA in situ) PMID:9502813
- Urm1: (TS23, RNA in situ) PMID:21267068
- Ngf: (TS20, immunohistochemistry) PMID:8907554
- Ubash3b: (TS23, RNA in situ) PMID:21267068
- Pde9a: (TS23, RNA in situ) PMID:21267068
- Zfp14: (TS23, RNA in situ) PMID:21267068
- Laptm4b: (TS23, RNA in situ) PMID:21267068
- Mark1: (TS23, RNA in situ) PMID:21267068
- Fam241b: (TS23, RNA in situ) PMID:21267068
- Tmem45b: (TS23, RNA in situ) PMID:21267068
- Kpna1: (TS23, RNA in situ) PMID:21267068
- Gfra2: (TS27, RNA in situ) PMID:9448325; (TS23, RNA in situ) PMID:21267068; 1 more
- Sestd1: (TS23, RNA in situ) PMID:21267068
- Grb2: (TS24, RNA in situ) PMID:7689150
- Nwd1: (TS21, immunohistochemistry) PMID:30004576
- Acbd5: (TS23, RNA in situ) PMID:21267068
- Ccdc66 (coiled-coil domain containing 66): (TS23, RNA in situ) PMID:21267068
- Shtn1: (TS23, RNA in situ) PMID:21267068
- Kirrel3: (TS27, immunohistochemistry) PMID:18022324; (TS27, RNA in situ) PMID:18022324; 2 more
- Fbxl2: (TS23, RNA in situ) PMID:21267068
- Tsbp1: (TS23, RNA in situ) PMID:21267068
- Adipor2: (TS23, RNA in situ) PMID:21267068; (TS20, RNA in situ) PMID:15939384
- Sel1l3: (TS23, RNA in situ) PMID:21267068
- Mir466b-6: (TS23, RNA in situ) PMID:21267068
- Bmpr1a: (TS20, RNA in situ) PMID:7750489
- Trrap: (TS23, RNA in situ) PMID:21267068
- Klhl5: (TS23, RNA in situ) PMID:21267068
- Notch1: (TS17, RNA in situ) PMID:1425352; (TS19, immunohistochemistry) PMID:17685488; 3 more
- Nefl: (TS21, immunohistochemistry) PMID:29115005; (TS23, RNA in situ) PMID:21267068
- Fam184b: (TS23, RNA in situ) PMID:21267068
- Plekha2: (TS23, RNA in situ) PMID:21267068
- Nmnat2: (TS23, RNA in situ) PMID:21267068
- Bach2: (TS23, RNA in situ) PMID:21267068
- Icam4: (TS17, RT-PCR) PMID:32047912
- Sgip1: (TS23, RNA in situ) PMID:21267068
- Nckap1: (TS23, RNA in situ) PMID:21267068
- Akr1b8: (TS23, RNA in situ) PMID:21267068
- Rab4a: (TS23, RNA in situ) PMID:21267068
- Lgi3: (TS23, RNA in situ) PMID:21267068
- Camkk2: (TS23, RNA in situ) PMID:21267068
- Prmt3 (protein arginine N-methyltransferase 3): (TS27, RNA in situ) PMID:16033648
- Ifngr2: (TS23, RNA in situ) PMID:21267068
- Cab39: (TS23, RNA in situ) PMID:21267068
- 4930503B20Rik: (TS23, RNA in situ) PMID:21267068
- Amer3: (TS22, RNA in situ) PMID:20503382; (TS17, RNA in situ) PMID:20503382
- Necab2 (N-terminal EF-hand calcium binding protein 2): (TS23, RNA in situ) PMID:21267068
- Prune2: (TS23, RNA in situ) PMID:21267068
- Map2k2: (TS22, RNA in situ) PMID:9149902
- Mrpl15 (mitochondrial ribosomal protein L15): (TS23, RNA in situ) PMID:21267068
- Preb: (TS22, RNA in situ) PMID:10704286
- Atrn: (TS23, RNA in situ) PMID:21267068
- Msc: (TS21, RNA in situ) PMID:15253936
- Nova2: (TS23, RNA in situ) PMID:21267068
- Kif5c: (TS23, RNA in situ) PMID:21267068
- Mir485: (TS23, RNA in situ) PMID:21267068
- Ranbp2: (TS23, RNA in situ) PMID:21267068
- Pi16: (TS23, RNA in situ) PMID:21267068
- Dhcr24 (24-dehydrocholesterol reductase): (TS23, RNA in situ) PMID:21267068
- Cabp4: (TS23, RNA in situ) PMID:21267068
- Rnf181: (TS23, RNA in situ) PMID:21267068
- Tspan4: (TS23, RNA in situ) PMID:21267068
- Nrg1: (TS16, RNA in situ) PMID:9342050; (TS23, RNA in situ) PMID:21267068; 2 more
- Lifr: (TS23, RNA in situ) PMID:21267068
- Ogfrl1: (TS23, RNA in situ) PMID:21267068
- Dgkh: (TS23, RNA in situ) PMID:21267068
- Gcnt2: (TS23, RNA in situ) PMID:21267068; (TS21, RNA in situ) PMID:24105809
- Fam181b: (TS22, RNA in situ) PMID:26407640
- Mvp: (TS23, RNA in situ) PMID:21267068
- Kif21b: (TS23, RNA in situ) PMID:21267068
- Celf3: (TS23, RNA in situ) PMID:21267068
- Cpsf7: (TS27, RNA in situ) PMID:16033648
- Trnp1: (TS23, RNA in situ) PMID:21267068
- BC027582: (TS23, RNA in situ) PMID:21267068
- Drgx: (TS22, RNA in situ) PMID:23047619; (TS17, RNA in situ) PMID:23047619; 2 more
- Cmtm5: (TS23, RNA in situ) PMID:21267068
- Bnip5: (TS23, RNA in situ) PMID:21267068
- Lsamp: (TS20, RNA in situ) PMID:39349721
- Ralb: (TS24, RNA in situ) PMID:11025226; (TS22, RNA in situ) PMID:11025226
- Six2: (TS23, RNA in situ) PMID:21267068
- Plppr3: (TS23, RNA in situ) PMID:21267068
- Lad1: (TS23, RNA in situ) PMID:21267068
- Macf1: (TS23, RNA in situ) PMID:21267068
- Vps37c: (TS23, RNA in situ) PMID:21267068
- Amer2: (TS22, RNA in situ) PMID:20503382; (TS23, RNA in situ) PMID:21267068; 1 more
- Clip2: (TS23, RNA in situ) PMID:21267068
- Pla2g5: (TS23, RNA in situ) PMID:21267068
- Nf2: (TS19, immunohistochemistry) PMID:16894610
- Mmd2: (TS23, RNA in situ) PMID:21267068
- Ttc41: (TS23, RNA in situ) PMID:21267068
- Srsf9: (TS27, RNA in situ) PMID:16033648
- Ngly1: (TS23, RNA in situ) PMID:21267068
- Kbtbd11 (kelch repeat and BTB (POZ) domain containing 11): (TS23, RNA in situ) PMID:21267068
- Plagl1: (TS17, RNA in situ) PMID:16193498
- Mir324: (TS23, RNA in situ) PMID:21267068
- Ube2ql1: (TS23, RNA in situ) PMID:21267068
- Manf: (TS20, RNA in situ) PMID:18718866; (TS25, immunohistochemistry) PMID:18718866
- Gpc2: (TS23, RNA in situ) PMID:21267068
- Rab27b: (TS23, RNA in situ) PMID:21267068
- Acsl1 (acyl-CoA synthetase long-chain family member 1): (TS23, RNA in situ) PMID:21267068
- Rgs10: (TS21, RNA in situ) PMID:15253936
- Tmem120a (transmembrane protein 120A): (TS23, RNA in situ) PMID:21267068
- Adcy3: (TS23, RNA in situ) PMID:21267068
- Kif5a: (TS23, RNA in situ) PMID:21267068
- Nt5m: (TS23, RNA in situ) PMID:21267068
- Vps8: (TS23, RNA in situ) PMID:21267068
- Zfp2: (TS25, RNA in situ) PMID:3409867; (TS23, RNA in situ) PMID:21267068
- Fbxo45: (TS23, RNA in situ) PMID:21267068
- Prrc2b: (TS23, RNA in situ) PMID:21267068
- Myf6: (TS23, RNA in situ) PMID:21267068
- Ndfip2: (TS23, RNA in situ) PMID:21267068
- Smpd3 (sphingomyelin phosphodiesterase 3, neutral): (TS23, RNA in situ) PMID:21267068
- Ugt3a2: (TS23, RNA in situ) PMID:21267068
- Nr2f2: (TS22, RNA in situ) PMID:7947324; (TS20, RNA in situ) PMID:7708064; 1 more
- Tnc: (TS23, RNA in situ) PMID:21267068
- Tagln3: (TS23, RNA in situ) PMID:21267068
- Mir297a-4: (TS23, RNA in situ) PMID:21267068
- Nrxn2: (TS23, RNA in situ) PMID:7722633
- Xkr6: (TS23, RNA in situ) PMID:21267068
- Prkci: (TS24, RNA in situ) PMID:16931174; (TS22, RNA in situ) PMID:16931174
- Cnbp: (TS27, RNA in situ) PMID:16033648
- Kcnj12: (TS23, RNA in situ) PMID:21267068
- Ttyh1: (TS23, RNA in situ) PMID:21267068
- Gm5094: (TS23, RNA in situ) PMID:21267068
- Avil: (TS27, knock-in reporter) PMID:18160648; (TS22, RNA in situ) PMID:18160648; 9 more
- Cyb5rl: (TS23, RNA in situ) PMID:21267068
- Slc17a6 (solute carrier family 17 (sodium-dependent inorganic phosphate cotransporter), member 6): (TS23, RNA in situ) PMID:21267068
- Slc22a4: (TS23, RNA in situ) PMID:21267068
- Zdhhc8: (TS23, RNA in situ) PMID:21267068
- Mir128-2: (TS20, RNA in situ) PMID:27471470
- Pgf: (TS20, immunohistochemistry) PMID:26646502; (TS22, immunohistochemistry) PMID:26646502
- Slit3: (TS23, RNA in situ) PMID:10433822
- Rgs7: (TS23, RNA in situ) PMID:21267068
- Tomm34: (TS23, RNA in situ) PMID:21267068
- Pcdhb9: (TS23, RNA in situ) PMID:21267068
- Cdc40: (TS27, RNA in situ) PMID:16033648
- Atp6v1g2: (TS23, RNA in situ) PMID:21267068
- Khdrbs2: (TS27, RNA in situ) PMID:16033648
- Rbm48: (TS23, RNA in situ) PMID:21267068
- Id4: (TS17, RNA in situ) PMID:8989524; (TS22, RNA in situ) PMID:7547505
- Elavl4: (TS27, RNA in situ) PMID:16033648
- Lrrc8d: (TS23, RNA in situ) PMID:21267068
- Foxs1 (forkhead box S1): (TS19, knock-in reporter) PMID:15872002
- Socs2: (TS25, RNA in situ) PMID:10867663
- Nsun5: (TS17, RNA in situ) PMID:23816522
- Clcn3: (TS22, RNA in situ) PMID:7665160; (TS23, RNA in situ) PMID:21267068
- Neurl3: (TS23, RNA in situ) PMID:21267068
- Pgrmc1: (TS23, RNA in situ) PMID:21267068
- Spink4: (TS23, RNA in situ) PMID:21267068
- Mir103-1: (TS17, RNA in situ) PMID:20558326
- Sorbs1: (TS23, RNA in situ) PMID:21267068
- Coch: (TS23, RNA in situ) PMID:21267068
- Gnb3: (TS23, RNA in situ) PMID:21267068
- Cspp1: (TS23, RNA in situ) PMID:21267068
- Agbl4: (TS23, RNA in situ) PMID:21267068
- Gfap: (TS25, immunohistochemistry) PMID:16817202
- Adam10: (TS23, RNA in situ) PMID:21267068
- Pwwp3a: (TS23, RNA in situ) PMID:21267068
- Socs4: (TS23, RNA in situ) PMID:21267068
- Tbc1d7: (TS23, RNA in situ) PMID:21267068
- Mir466e: (TS23, RNA in situ) PMID:21267068
- Rtn4r: (TS28, RNA in situ) PMID:14664809; (TS21, RNA in situ) PMID:14664809
- Hspa2: (TS23, RNA in situ) PMID:21267068
- Ilf2: (TS21, RNA in situ) PMID:11804788; (TS23, RNA in situ) PMID:21267068
- Fbp1: (TS23, RNA in situ) PMID:21267068
- Smim14: (TS23, RNA in situ) PMID:21267068
- Ubr5: (TS23, RNA in situ) PMID:21267068
- Vopp1: (TS23, RNA in situ) PMID:21267068
- Slc9a9: (TS20, RNA in situ) PMID:14569117; (TS23, RNA in situ) PMID:21267068
- Pik3cd: (TS23, RNA in situ) PMID:21267068
- Msrb3: (TS23, RNA in situ) PMID:21267068
- Nudt21 (nudix hydrolase 21): (TS27, RNA in situ) PMID:16033648
- Sostdc1: (TS23, RNA in situ) PMID:21267068
- Fdft1: (TS23, RNA in situ) PMID:21267068
- Tdrd12: (TS27, RNA in situ) PMID:16033648
- Sh3rf2: (TS23, RNA in situ) PMID:21267068
- Ube2g1: (TS23, RNA in situ) PMID:21267068
- Shisa7: (TS23, RNA in situ) PMID:21267068
- Caskin1 (CASK interacting protein 1): (TS23, RNA in situ) PMID:21267068
- Slitrk2: (TS26, RNA in situ) PMID:19924824; (TS23, RNA in situ) PMID:21267068
- Ikzf4: (TS22, RNA in situ) PMID:10218586
- Apba1: (TS23, RNA in situ) PMID:21267068
- Eloc: (TS23, RNA in situ) PMID:21267068
- Abtb3: (TS23, RNA in situ) PMID:21267068
- Tprg1l: (TS23, RNA in situ) PMID:21267068
- Herc2: (TS23, RNA in situ) PMID:21267068
- Apc: (TS23, RNA in situ) PMID:21267068
- Slitrk4: (TS26, RNA in situ) PMID:19924824
- Alcam: (TS21, immunohistochemistry) PMID:14622185; (TS18, immunohistochemistry) PMID:14622185; 1 more
- Utp11: (TS23, RNA in situ) PMID:21267068
- Afap1l2: (TS23, RNA in situ) PMID:21267068
- Sorcs3: (TS26, RNA in situ) PMID:24715575
- Tox4: (TS23, RNA in situ) PMID:21267068
- Tpd52: (TS23, RNA in situ) PMID:21267068
- Slc1a4: (TS23, RNA in situ) PMID:21267068
- Ufsp1: (TS23, RNA in situ) PMID:21267068
- Sh3pxd2b: (TS26, RNA in situ) PMID:20137777
- Trarg1: (TS28, RNA in situ) PMID:17689857; (TS28, western) PMID:17689857
- Agrn: (TS26, knock-in reporter) PMID:11018052; (TS26, RNA in situ) PMID:11018052
- Chst8: (TS23, RNA in situ) PMID:21267068
- Rtn1: (TS28, RNA in situ) PMID:14664809; (TS23, RNA in situ) PMID:21267068
- Plxnb2: (TS20, RNA in situ) PMID:11683995
- Stim1 (stromal interaction molecule 1): (TS23, RNA in situ) PMID:21267068
- Lypla2: (TS23, RNA in situ) PMID:21267068
- Sgpl1: (TS23, immunohistochemistry) PMID:23041657
- Sez6l2: (TS23, RNA in situ) PMID:21267068
- Smad9: (TS24, knock-in reporter) PMID:16765933
- Tmem130: (TS23, RNA in situ) PMID:21267068
- Adam4 (a disintegrin and metallopeptidase domain 4): (TS23, RNA in situ) PMID:21267068
- Afg3l2: (TS27, RNA in situ) PMID:16033648
- Arxes1: (TS23, RNA in situ) PMID:21267068
- Uhmk1 (U2AF homology motif (UHM) kinase 1): (TS27, RNA in situ) PMID:16033648
- Htr3a: (TS23, RNA in situ) PMID:21267068; (TS21, RNA in situ) PMID:15253936
- Epb41l4b: (TS23, RNA in situ) PMID:21267068
- Adcy1 (adenylate cyclase 1): (TS23, RNA in situ) PMID:21267068
- Hand2: (TS21, RNA in situ) PMID:12729557
- Mir145a: (TS23, RNA in situ) PMID:21267068
- Mboat7: (TS23, RNA in situ) PMID:21267068
- S1pr3: (TS19, RNA in situ) PMID:18924241
- Mib1: (TS23, RNA in situ) PMID:21267068
- Nop14: (TS23, RNA in situ) PMID:21267068
- Trappc3: (TS23, RNA in situ) PMID:21267068
- Eif4g3: (TS23, RNA in situ) PMID:21267068
- 4732414G09Rik: (TS23, RNA in situ) PMID:21267068
- Sbf1: (TS23, RNA in situ) PMID:21267068
- Hmgcs2: (TS23, RNA in situ) PMID:21267068
- Nsun4: (TS17, RNA in situ) PMID:23816522
- Nsdhl (NAD(P) dependent steroid dehydrogenase-like): (TS22, immunohistochemistry) PMID:19631568
- A330009N23Rik: (TS23, RNA in situ) PMID:21267068
- Mycn: (TS19, knock-in reporter) PMID:24397388; (TS23, RNA in situ) PMID:21267068; 1 more
- Atg12: (TS23, RNA in situ) PMID:21267068
- Mapk8ip2: (TS23, RNA in situ) PMID:21267068
- Arl8a: (TS23, RNA in situ) PMID:21267068
- Dok6: (TS23, RNA in situ) PMID:21267068
- Arl11: (TS23, RNA in situ) PMID:21267068
- Pithd1: (TS23, RNA in situ) PMID:21267068
- Tm7sf2: (TS23, RNA in situ) PMID:21267068
- Nptx1: (TS23, RNA in situ) PMID:21267068
- Esrrg: (TS26, RNA in situ) PMID:11025225
- Zfp647: (TS23, RNA in situ) PMID:21267068
- Slc2a10: (TS23, RNA in situ) PMID:21267068
- Myo5a: (TS23, RNA in situ) PMID:21267068
- Schip1: (TS23, RNA in situ) PMID:21267068
- Uchl1: (TS23, RNA in situ) PMID:21267068
- Panx1: (TS19, RNA in situ) PMID:26453396; (TS23, RNA in situ) PMID:21267068; 1 more
- Mpc1 (mitochondrial pyruvate carrier 1): (TS23, RNA in situ) PMID:21267068
- Acsl4: (TS23, RNA in situ) PMID:21267068
- Arhgdib: (TS23, RNA in situ) PMID:21267068
- Hs6st3 (heparan sulfate 6-O-sulfotransferase 3): (TS22, RNA in situ) PMID:15499561
- Cacna2d3: (TS23, RNA in situ) PMID:21267068
- Pcdhb: (TS25, RNA in situ) PMID:22969705
- Ift38: (TS23, RNA in situ) PMID:21267068
- Rnpc3: (TS23, RNA in situ) PMID:21267068
- B4galt5: (TS23, RNA in situ) PMID:21267068
- Rtl8a: (TS23, RNA in situ) PMID:21267068
- Hars1: (TS23, RNA in situ) PMID:21267068
- Mmp15: (TS23, RNA in situ) PMID:21267068
- Mir669a-11 (microRNA 669a-11): (TS23, RNA in situ) PMID:21267068
- Stmn1: (TS23, RNA in situ) PMID:21267068
- Arf4: (TS23, RNA in situ) PMID:21267068
- Lrsam1: (TS23, RNA in situ) PMID:21267068
- Fbxo25: (TS22, RNA in situ) PMID:16278047; (TS23, RNA in situ) PMID:21267068
- U2surp: (TS27, RNA in situ) PMID:16033648
- Vwa5b2 (von Willebrand factor A domain containing 5B2): (TS23, RNA in situ) PMID:21267068
- Kcna6: (TS23, RNA in situ) PMID:21267068
- Mpp1: (TS24, RNA in situ) PMID:17584769
- Kndc1: (TS23, RNA in situ) PMID:21267068
- Ntmt2: (TS20, RNA in situ) PMID:39349721
- Lysmd4: (TS23, RNA in situ) PMID:21267068
- Hes6: (TS19, RNA in situ) PMID:11044617
- Rab6a: (TS23, RNA in situ) PMID:21267068
- Dkk1 (dickkopf WNT signaling pathway inhibitor 1): (TS23, RNA in situ) PMID:21267068
- Nrp1 (neuropilin 1): (TS22, immunohistochemistry) PMID:10414980; (TS21, immunohistochemistry) PMID:10328887; 9 more
- Tlr5: (TS27, RNA in situ) PMID:16033648
- Snrpa1: (TS27, RNA in situ) PMID:16033648
- Iah1: (TS23, RNA in situ) PMID:21267068
- Ubr3: (TS23, RNA in situ) PMID:21267068
- Tmtc2: (TS23, RNA in situ) PMID:21267068
- Fmr1: (TS27, RNA in situ) PMID:16033648
- Capn2: (TS22, RNA in situ) PMID:18415939
- Cadm3: (TS23, RNA in situ) PMID:21267068
- Pacs2: (TS23, RNA in situ) PMID:21267068
- A830039N20Rik (RIKEN cDNA A830039N20 gene): (TS23, RNA in situ) PMID:21267068
- Cpt1c: (TS23, RNA in situ) PMID:21267068
- Shisa3: (TS23, RNA in situ) PMID:21267068
- Dazap1: (TS27, RNA in situ) PMID:16033648
- Zbtb1: (TS23, RNA in situ) PMID:21267068
- Tmem184c: (TS23, RNA in situ) PMID:21267068
- Slc25a30: (TS23, RNA in situ) PMID:21267068
- Ina: (TS23, RNA in situ) PMID:21267068
- Gripap1: (TS23, RNA in situ) PMID:21267068
- Aspa: (TS23, RNA in situ) PMID:21267068
- Dclk1: (TS22, immunohistochemistry) PMID:11124993
- Plekhd1: (TS23, RNA in situ) PMID:21267068
- Tcf25: (TS23, RNA in situ) PMID:21267068
- Amigo2: (TS23, RNA in situ) PMID:21267068
- Synj1: (TS23, RNA in situ) PMID:21267068
- Ca9: (TS20, immunohistochemistry) PMID:16719910
- Map1b: (TS23, RNA in situ) PMID:21267068
- Agps (alkylglycerone phosphate synthase): (TS23, RNA in situ) PMID:21267068
- Me2: (TS23, RNA in situ) PMID:21267068
- Zfp663: (TS23, RNA in situ) PMID:21267068
- Grik2: (TS23, RNA in situ) PMID:21267068
- Gpr162: (TS23, RNA in situ) PMID:21267068
- Rps6ka6: (TS23, RNA in situ) PMID:21267068
- Igdcc3: (TS21, knock-in reporter) PMID:11486040
- Sall3: (TS16, RNA in situ) PMID:11231076
- Letmd1 (LETM1 domain containing 1): (TS23, RNA in situ) PMID:21267068
- Bex1: (TS23, RNA in situ) PMID:21267068; (TS21, RNA in situ) PMID:33100228
- Fbxl22: (TS23, RNA in situ) PMID:21267068
- Rgs4 (regulator of G-protein signaling 4): (TS16, RNA in situ) PMID:14627646; (TS23, RNA in situ) PMID:21267068
- Ano3: (TS22, RNA in situ) PMID:19059364
- Lmo4: (TS27, RNA in situ) PMID:10512198
- Phlda1: (TS23, RNA in situ) PMID:21267068
- Mir680-1: (TS23, RNA in situ) PMID:21267068
- Nrsn1 (neurensin 1): (TS23, RNA in situ) PMID:21267068
- Dnajb6: (TS23, knock-in reporter) PMID:10021343; (TS23, RNA in situ) PMID:21267068; 1 more
- Btbd3: (TS23, RNA in situ) PMID:21267068
- Gm9387: (TS23, RNA in situ) PMID:21267068
- Ttc9b: (TS23, RNA in situ) PMID:21267068
- Agl: (TS23, RNA in situ) PMID:21267068
- Slc13a2 (solute carrier family 13 (sodium-dependent dicarboxylate transporter), member 2): (TS23, RNA in situ) PMID:21267068
- Nedd8: (TS21, RNA in situ) PMID:15183309; (TS24, RNA in situ) PMID:15183309; 1 more
- Ccn4: (TS23, RNA in situ) PMID:21267068
- Pmfbp1: (TS23, RNA in situ) PMID:21267068
- Brwd1: (TS27, RNA in situ) PMID:16033648
- Ist1 (IST1 factor associated with ESCRT-III): (TS23, RNA in situ) PMID:21267068
- Epb41l1: (TS23, RNA in situ) PMID:21267068
- Tnrc6a: (TS27, RNA in situ) PMID:16033648
- Nrp2: (TS23, RNA in situ) PMID:21267068; (TS17, RNA in situ) PMID:32984348; 1 more
- Serinc1: (TS23, RNA in situ) PMID:21267068
- Atp6v1a (ATPase, H+ transporting, lysosomal V1 subunit A): (TS23, RNA in situ) PMID:21267068
- B3gnt2: (TS21, RT-PCR) PMID:19877281; (TS21, RNA in situ) PMID:24105809
- Ednrb: (TS21, knock-in reporter) PMID:12812796; (TS19, knock-in reporter) PMID:12812796; 2 more
- E030030I06Rik: (TS23, RNA in situ) PMID:21267068
- Stk33: (TS23, immunohistochemistry) PMID:16176263
- Tmem35a: (TS23, RNA in situ) PMID:21267068
- Mir467c: (TS23, RNA in situ) PMID:21267068
- Mir669a-6: (TS23, RNA in situ) PMID:21267068
- D130079A08Rik: (TS23, RNA in situ) PMID:21267068
- Sergef: (TS23, RNA in situ) PMID:21267068
- Atp1a2 (ATPase, Na+/K+ transporting, alpha 2 polypeptide): (TS23, RNA in situ) PMID:21267068
- Neurog1: (TS21, RT-PCR) PMID:19877281; (TS16, RNA in situ) PMID:9539122; 2 more
- Nxf7: (TS27, RNA in situ) PMID:16033648
- Lrfn4: (TS17, RNA in situ) PMID:18848646
- Ran: (TS28, RNA in situ) PMID:20028981
- Rab31: (TS23, RNA in situ) PMID:21267068
- Cdhr1: (TS23, RNA in situ) PMID:21267068
- Rapgef5: (TS21, RNA in situ) PMID:31163262; (TS22, RNA in situ) PMID:31163262; 2 more
- Ankrd6: (TS23, RNA in situ) PMID:21267068
- Ttc4: (TS23, RNA in situ) PMID:21267068
- Vti1b: (TS23, RNA in situ) PMID:21267068; (TS26, immunohistochemistry) PMID:21262811; 3 more
- Pcdha7: (TS23, RNA in situ) PMID:21267068
- 2010015M23Rik: (TS27, RNA in situ) PMID:16033648
- Ndrg2: (TS23, RNA in situ) PMID:21267068
- Mrpl44: (TS27, RNA in situ) PMID:16033648
- Angel1: (TS23, RNA in situ) PMID:21267068
- Homer3: (TS22, immunohistochemistry) PMID:32070057; (TS22, RNA in situ) PMID:32070057
- Gm5577: (TS23, RNA in situ) PMID:21267068
- Rassf4 (Ras association (RalGDS/AF-6) domain family member 4): (TS23, RNA in situ) PMID:21267068
- Dlc1: (TS23, RNA in situ) PMID:21267068
- Guca2a: (TS23, RNA in situ) PMID:21267068
- Vim: (TS21, immunohistochemistry) PMID:11514563; (TS26, immunohistochemistry) PMID:11514563; 1 more
- Sh3bgrl3: (TS23, RNA in situ) PMID:21267068
- Esx1: (TS23, RNA in situ) PMID:21267068
- Hnrnpr: (TS27, RNA in situ) PMID:16033648
- Pcdhb4: (TS23, RNA in situ) PMID:21267068
- Ap1m1: (TS27, RNA in situ) PMID:11591131
- D030044L04Rik: (TS23, RNA in situ) PMID:21267068
- Slc67a1 (solute carrier family 67 member 1): (TS23, RNA in situ) PMID:21267068
- Ckmt1 (creatine kinase, mitochondrial 1, ubiquitous): (TS23, RNA in situ) PMID:21267068
- Atp6v0c: (TS23, RNA in situ) PMID:21267068
- Tsc22d4: (TS20, RNA in situ) PMID:11707329
- Mir665: (TS23, RNA in situ) PMID:21267068
- Cmtr1: (TS27, RNA in situ) PMID:16033648
- Brd2 (bromodomain containing 2): (TS23, RNA in situ) PMID:21267068
- Selenow: (TS23, RNA in situ) PMID:21267068
- Ttc19: (TS23, RNA in situ) PMID:21267068
- Prokr1: (TS21, RT-PCR) PMID:19877281; (TS23, RNA in situ) PMID:21267068
- Mir466b-3: (TS23, RNA in situ) PMID:21267068
- Dgka: (TS23, RNA in situ) PMID:21267068
- B4galnt1: (TS23, RNA in situ) PMID:21267068
- Acin1: (TS27, RNA in situ) PMID:16033648
- Osgin1: (TS23, RNA in situ) PMID:21267068
- Erbb4: (TS17, immunohistochemistry) PMID:8643489
- Ccdc92: (TS23, RNA in situ) PMID:21267068
- Rab39b: (TS23, RNA in situ) PMID:21267068
- Cds1: (TS23, RNA in situ) PMID:21267068
- Nxf1: (TS27, RNA in situ) PMID:16033648
- Acaa1a: (TS23, RNA in situ) PMID:21267068
- Ahi1: (TS23, RNA in situ) PMID:21267068
- Rbmxl1: (TS27, RNA in situ) PMID:16033648
- Mir103-2: (TS17, RNA in situ) PMID:20558326
- Rian: (TS20, RNA in situ) PMID:19194500
- Hmx1: (TS16, RNA in situ) PMID:9628823; (TS22, RNA in situ) PMID:11091080; 4 more
- Mid1ip1: (TS22, RNA in situ) PMID:15070402
- Pink1: (TS23, RNA in situ) PMID:21267068
- AI987944: (TS23, RNA in situ) PMID:21267068
- Kctd6 (potassium channel tetramerisation domain containing 6): (TS23, RNA in situ) PMID:21267068
- Porcn (porcupine O-acyltransferase): (TS23, RNA in situ) PMID:21267068
- Mettl25: (TS23, RNA in situ) PMID:21267068
- Map3k12: (TS22, immunohistochemistry) PMID:15749080
- Doc2b: (TS23, RNA in situ) PMID:21267068
- Tle4: (TS23, RNA in situ) PMID:21267068; (TS22, RNA in situ) PMID:8892234
- Tceal1: (TS21, RNA in situ) PMID:33100228
- Usf1: (TS23, RNA in situ) PMID:21267068
- Cacng5: (TS23, RNA in situ) PMID:21267068
- Mir574: (TS23, RNA in situ) PMID:21267068
- Rufy2: (TS27, RNA in situ) PMID:16033648
- Ccl2: (TS23, RNA in situ) PMID:21267068
- Mir194-1: (TS20, RNA in situ) PMID:28941704
- Prpf18: (TS23, RNA in situ) PMID:21267068; (TS27, RNA in situ) PMID:16033648
- Palm3: (TS23, RNA in situ) PMID:21267068
- Syn2: (TS23, RNA in situ) PMID:21267068
- Ago4: (TS27, RNA in situ) PMID:16033648
- Lmo2: (TS21, RT-PCR) PMID:19877281
- Drd5 (dopamine receptor D5): (TS23, RNA in situ) PMID:21267068
- Clstn1: (TS26, RNA in situ) PMID:11161476
- Ncan: (TS23, RNA in situ) PMID:21267068
- Prkx: (TS19, RNA in situ) PMID:10729225
- Ica1: (TS23, RNA in situ) PMID:21267068
- Retreg1: (TS23, RNA in situ) PMID:21267068; (TS22, RNA in situ) PMID:19838196
- Josd2: (TS17, RT-PCR) PMID:32047912
- Tspan17: (TS23, RNA in situ) PMID:21267068
- Parm1: (TS23, RNA in situ) PMID:21267068
- Nkx6-1: (TS17, RNA in situ) PMID:10357893
- Reep1: (TS24, RNA in situ) PMID:24051375; (TS26, RNA in situ) PMID:24051375; 1 more
- Ccser2: (TS23, RNA in situ) PMID:21267068
- Rpl35a (ribosomal protein L35A): (TS23, RNA in situ) PMID:21267068
- Nkx2-2: (TS23, RNA in situ) PMID:21267068
- Neo1: (TS26, RNA in situ) PMID:9441666; (TS22, immunohistochemistry) PMID:16552762; 2 more
- Akt1: (TS22, RT-PCR) PMID:11731234; (TS22, western) PMID:11731234; 1 more
- Trio: (TS23, RNA in situ) PMID:21267068
- Arnt2: (TS23, RNA in situ) PMID:21267068
- Sned1: (TS25, RNA in situ) PMID:15162516
- Slc4a10: (TS26, RNA in situ) PMID:15567717
- Hsbp1 (heat shock factor binding protein 1): (TS23, RNA in situ) PMID:21267068
- Epha5: (TS21, knock-in reporter) PMID:19326470; (TS18, knock-in reporter) PMID:19326470; 5 more
- Ppp1r21 (protein phosphatase 1, regulatory subunit 21): (TS23, RNA in situ) PMID:21267068
- Npepps: (TS23, RNA in situ) PMID:21267068
- Abhd11: (TS23, RNA in situ) PMID:21267068
- Mir678: (TS23, RNA in situ) PMID:21267068
- Tcta: (TS23, RNA in situ) PMID:21267068
- Dnajb2: (TS23, RNA in situ) PMID:21267068
- Gng2: (TS23, RNA in situ) PMID:21267068
- Frmpd4: (TS23, RNA in situ) PMID:21267068
- Mir696 (microRNA 696): (TS23, RNA in situ) PMID:21267068
- Hacd1 (3-hydroxyacyl-CoA dehydratase 1): (TS23, RNA in situ) PMID:10644438
- Lhfpl5: (TS27, knock-in reporter) PMID:17876667
- Pappa2: (TS23, RNA in situ) PMID:21267068
- Lgi4: (TS17, knock-in reporter) PMID:21068328
- Rab30: (TS23, RNA in situ) PMID:21267068
- Pcdh11x: (TS23, RNA in situ) PMID:21267068
- Acvr2b: (TS23, RNA in situ) PMID:21267068
- Dnase2b: (TS23, RNA in situ) PMID:21267068
- Arhgap24: (TS23, RNA in situ) PMID:21267068
- Fam180a: (TS23, RNA in situ) PMID:21267068
- Eif4a1: (TS27, RNA in situ) PMID:16033648
- Txnl4a: (TS23, RNA in situ) PMID:21267068
- Rorb: (TS28, RNA in situ) PMID:14966198
- Zfr: (TS23, RNA in situ) PMID:21267068
- Abt1: (TS23, RNA in situ) PMID:21267068
- Fasn (fatty acid synthase): (TS23, RNA in situ) PMID:21267068
- Ankrd13c: (TS23, RNA in situ) PMID:21267068

Structure: trigeminal ganglion
Identifier: EMAPA:16797
Parent terms: is a cranial ganglion
